Organism: Bos taurus
Source: Gene Ontology annotations
Aspect: biological process
Evidence codes: IBA biological aspect of ancestor; IEA electronic annotation

Genes annotated directly (4):
- PARP14 (poly(ADP-ribose) polymerase family member 14): involved in, IEA
- SARM1 (sterile alpha and TIR motif containing 1): involved in, IBA; IEA
- NUDT17 (nudix hydrolase 17): involved in, IBA
- NUDT12 (nudix hydrolase 12): involved in, IEA; IBA

GO term: NAD+ catabolic process
The chemical reactions and pathways resulting in the breakdown of nicotinamide adenine dinucleotide (NAD+), a coenzyme that interconverts with its reduced form, NADH, in many redox and catabolic reactions.
Identifier: GO:0019677
Synonyms: NAD (oxidized) catabolic process; NAD (oxidized) catabolism; NAD (reduced) catabolic process; NAD (reduced) catabolism; NAD breakdown; NAD catabolic process
Parent terms: is a purine nucleotide catabolic process; is a pyridine nucleotide catabolic process; is a NAD+ metabolic process
